Organism: Rattus norvegicus
Source: Reactome, Enrichment Map gene sets
Note: members projected from human orthologs

Genes (592):
Aaas, AABR07032856.1, Abcd3, Abi1, Abi2, Abl1, Abl2, Abr, Acbd5, Actb, Actc1, Actg1, Actn1, Actr2, Actr3, Add3, Ahctf1, Akap12, Akap13, Aldh3a2, Als2, Amigo2, Ankfy1, Ankle2, Ankrd26,
Anln, Ar, Arap1, Arap2, Arap3, Arfgap3, Arhgap1, Arhgap10, Arhgap11a, Arhgap12, Arhgap15, Arhgap17, Arhgap18, Arhgap19, Arhgap20, Arhgap21, Arhgap22, Arhgap23, Arhgap24, Arhgap25, Arhgap26, Arhgap27, Arhgap28, Arhgap29, Arhgap30,
Arhgap31, Arhgap32, Arhgap33, Arhgap35, Arhgap4, Arhgap40, Arhgap42, Arhgap44, Arhgap45, Arhgap5, Arhgap8, Arhgap9, Arhgdia, Arhgdib, Arhgdig, Arhgef1, Arhgef10, Arhgef10l, Arhgef11, Arhgef12, Arhgef15, Arhgef16, Arhgef17, Arhgef19, Arhgef2,
Arhgef25, Arhgef26, Arhgef28, Arhgef3, Arhgef39, Arhgef5, Arhgef6, Arhgef7, Arhgef9, Arl13b, Armcx3, Arpc1a, Arpc1b, Arpc2, Arpc3, Arpc4, Arpc5, Atp6ap1, Aurkb, B9d2, Baiap2, Baiap2l1, Baiap2l2, Basp1, Bcap31,
Bcr, Birc5, Bltp3b, Brk1, Btk, Bub1, Bub1b, C1qbp, Calm3, Capzb, Cav1, Cavin1, Ccdc88a, Ccp110, Cct2, Cct6a, Cct7, Cdc20, Cdc25c, Cdc37, Cdc42, Cdc42bpa, Cdc42bpb, Cdc42ep1, Cdc42ep2,
Cdc42ep3, Cdc42ep4, Cdca8, Cenpa, Cenpc, Cenpe, Cenpf, Cenph, Cenpi, Cenpk, Cenpl, Cenpm, Cenpn, Cenpo, Cenpp, Cenpq, Cenpt, Cenpu, Cep97, Cftr, Chn2, Cit, Ckap4, Ckap5, Ckb,
Clasp1, Clasp2, Clip1, Cltc, Cops2, Cops4, Cpd, Cpne8, Cpsf7, Csk, Cul3, Cyba, Cybb, Cyfip1, Cyfip2, Daam1, Dbt, Ddrgk1, Ddx39b, Def6, Depdc1b, Diaph1, Diaph3, Dlc1, Dlg4,
Dlg5, Dnmbp, Dock10, Dock11, Dock2, Dock3, Dock4, Dock5, Dock6, Dock7, Dock8, Dsg1, Dsg2, Dsn1, Dsp, Dst, Dvl1, Dvl2, Dvl3, Dync1h1, Dync1i1, Dync1i2, Dync1li1, Dync1li2, Dynll1,
Dynll2, Ect2, Efhd2, Elmo2, Emc3, Emd, ENSRNOG00000062927, ENSRNOG00000066901, Epha2, Epsti1, Ercc6l, Esyt1, Evl, Faf2, Fam135a, Fam13a, Fam13b, Fam169a, Fam91a1, Farp1, Farp2, Fermt2, Fgd1, Fgd2, Fgd3,
Fgd4, Fgd5, Filip1, Flna, Flot1, Flot2, Fmnl1, Fmnl2, Fmnl3, Fnbp1, Frs2, Frs3, Garre1, Gfod1, Git1, Git2, Gja1, Gmip, Gna13, Golga2, Golga3, Gopc, Gps1, Grb2, Grb7,
H2ab2, H2ac10, H2ac18, H2ac4, H2aj, H2ax, H2az2, H2bc1, H2bc12, H2bc27, H3c15, H3f3b, H4c1, Hgs, Hint2, Hist1h2bc, Hist1h2bo, Hist1h2bq, Hmox2, Hnrnpc, Hsp90aa1, Hsp90ab1, Hspe1, Incenp, Iqgap1,
Iqgap2, Iqgap3, Itgb1, Itgb3bp, Itsn1, Itsn2, Jag1, Jup, Kalrn, Kdm1a, Kdm4c, Kidins220, Kif14, Kif18a, Kif2a, Kif2b, Kif2c, Kif5a, Kif5b, Klc1, Klc2, Klc3, Klc4, Knl1, Kntc1,
Ktn1, Lamtor1, Lbr, Lck, Letm1, Limk1, Lin7b, Lman1, Lmnb1, Maco1, Mad1l1, Mad2l1, Map3k11, Mapk1, Mapk11, Mapk14, Mapk3, Mapre1, Mcam, Mcf2, Mcf2l, Mis12, Mospd2, Mpp7, Mrtfa,
Msi2, Mtmr1, Mtr, Mtx1, Muc13, Myh10, Myh14, Myh9, Myl12b, Myl6, Myl9, Mylk, Myo6, Myo9a, Myo9b, Ncf1, Ncf2, Ncf4, Nck1, Nck2, Nckap1, Nckap1l, Nckipsd, Ncoa2, Ndc80,
Nde1, Ndel1, Ndufa5, Ndufs3, Net1, Nf2, Ngef, Nhs, Nipsnap2, Nisch, Nox1, Nox3, Noxa1, Noxo1, Nsfl1c, Nsl1, Nudc, Nuf2, Nup107, Nup133, Nup160, Nup37, Nup43, Nup85, Nup98,
Obscn, Ocrl, Ophn1, Osbpl11, Pafah1b1, Pak1, Pak2, Pak3, Pak4, Pak5, Pak6, Pard6a, Pard6b, Pcdh7, Pde5a, Pdpk1, Peak1, Pfn1, Pfn2, Pgrmc2, Phip, Picalm, Pik3c3, Pik3ca, Pik3r1,
Pik3r2, Pik3r3, Pik3r4, Pin1, Pkn1, Pkn2, Pkp4, Pld1, Pld2, Plekhg1, Plekhg2, Plekhg3, Plekhg5, Plekhg6, Plk1, Plxna1, Plxnb1, Plxnd1, Pmf1, Ppp1cb, Ppp1cc, Ppp1r12a, Ppp1r12b, Ppp1r14a, Ppp2ca,
Ppp2cb, Ppp2r1a, Ppp2r1b, Ppp2r5a, Ppp2r5b, Ppp2r5c, Ppp2r5d, Ppp2r5e, Prag1, Prc1, Prex1, Prex2, Prkca, Prkcb, Prkcd, Prkcz, Ptk2, Ptk2b, Ptpn13, Rab7a, Rac1, Rac2, Racgap1, Ralbp1, Ralgapa1,
Ranbp2, Rangap1, Rasal2, Rasgrf2, Rbbp6, Rbm39, Rbmx, Rcc2, Rhoa, Rhob, Rhobtb1, Rhobtb2, Rhod, Rhof, Rhog, Rhoh, Rhoj, Rhoq, Rhou, Rhov, Rhpn1, Rhpn2, Rnd1, Rnd2, Rnd3,
Rnf20, Rock1, Rock2, Rps27, Rras2, Rtkn, S100a8, S100a9, Sack1b, Samm50, Scai, Scfd1, Scrib, Sec13, Sema4f, Senp1, Sfn, Sgo1, Sgo2, Sh3bp1, Sh3rf1, Shmt2, Ska1, Ska2, Ska2l1,
Slc1a5, Slc4a7, Slitrk5, Slk, Snap23, Sos1, Sos2, Sowahc, Spata13, Spc24, Spc25, Spdl1, Spen, Sptan1, Sptbn1, Src, Srf, Srgap1, Srgap2, Srgap3, Srrm1, Stam, Stam2, Stard13, Stard8,
Stbd1, Steap3, Stip1, Stk10, Stk38, Stmn2, Stom, Stx5, Swap70, Syde1, Syde2, Tagap, Taok1, Taok3, Tax1bp3, Tex2, Tfrc, Tiam1, Tiam2, Tjp2, Tmem59, Tmem87a, Tmod3, Tnfaip1, Tor1aip1,
Tpm4, Tra2b, Trio, Trip10, Tuba1b, Twf1, Txnl1, Uaca, Ubxn11, Vamp3, Vangl1, Vangl2, Vapb, Vav1, Vav2, Vav3, Vcp, Vim, Vma22, Vrk2, Wasf1, Wasf2, Wasf3, Wdr11, Wdr6,
Whamm, Wipf1, Wipf3, Wwp2, Xpo1, Ykt6, Ywhab, Ywhae, Ywhag, Ywhah, Ywhaq, Ywhaz, Zap70, Zfp512b, Zw10, Zwilch, Zwint

Pathway: Signaling by Rho GTPases
Identifier: 10184019
